Voltage-gated Channel Activity (GO:0022832)
Homo sapiens, Enrichr library GO Molecular Function 2026

Set type: genes annotated to a Gene Ontology molecular function
Resource: http://www.geneontology.org/

Genes (11):
CALHM3, PKD2, ANO6, CALHM1, KCNK15, VDAC3, VDAC1, KCNA3, CACNA1H, TMEM266, VDAC2
